von Hippel-Lindau disease tumor suppressor (VHL)
Therapeutic Target Database, patented-recorded target

Gene: VHL
Synonyms: pVHL; Protein G7
Function: Seems to act as a target recruitment subunit in the E3 ubiquitin ligase complex and recruits hydroxylated hypoxia-inducible factor (HIF) under normoxic conditions. Involved in transcriptional repression through interaction with HIF1A, HIF1AN and histone deacetylases. Ubiquitinates, in an oxygen-responsive manner, ADRB2. Involved in the ubiquitination and subsequent proteasomal degradation via the von Hippel-Lindau ubiquitination complex.

Drugs by highest clinical status
Patented: Pyrrolidine carboxamide derivative 1 (inhibitor)
